Organism: Drosophila melanogaster
Source: Alliance of Genome Resources disease annotations
Evidence codes: IEA electronic annotation

Associated genes (1):
- flw (flapwing): implicated via orthology, IEA based on PPP1CB (Hsa)

Disease: Noonan syndrome-like disorder with loose anagen hair 2
A Noonan syndrome-like disorder with loose anagen hair that has material basis in heterozygous mutation in the PPP1CB gene on chromosome 2p23.
Identifier: DOID:0080693
Synonyms: NSLH2; PPP1CB-RELATED CONDITION
Parent terms: is a Noonan syndrome-like disorder with loose anagen hair
